Organism: Homo sapiens
Source: Rat Genome Database disease ontology annotations
Evidence codes: IAGP association of genotype and phenotype

Genes annotated directly (1):
- CEP120 (centrosomal protein 120): IAGP from ClinVar; IAGP from OMIM; IAGP from ClinVar PMID:17576681; 2 more

Disease: Joubert syndrome 31
A Joubert syndrome that has material basis in homozygous or compound heterozygous mutation in the CEP120 gene on chromosome 5q23.
Identifier: DOID:0080277
Synonyms: JBTS31
Parent terms: is a Joubert syndrome
